Organism: Bos taurus
Source: Gene Ontology annotations
Aspect: molecular function
Evidence codes: IBA biological aspect of ancestor; IEA electronic annotation

Genes annotated directly (3):
- MED1 (mediator complex subunit 1): enables, IEA
- TACC1 (transforming acidic coiled-coil containing protein 1): enables, IEA
- ASXL2 (ASXL transcriptional regulator 2): enables, IBA; IEA

GO term: peroxisome proliferator activated receptor binding
Binding to a peroxisome proliferator activated receptor, alpha, beta or gamma.
Identifier: GO:0042975
Synonyms: PPAR binding
Parent terms: is a signaling receptor binding
